Relations of Homo sapiens MIR200B in curated interaction databases, through Pathway Commons

MIR200B interacts with ADARB1 (BioGRID) [PMID 28431233]; APOBEC3B (BioGRID) [PMID 28431233]; AQR (BioGRID) [PMID 28431233]; ATF1 (BioGRID) [PMID 28431233]; C1QBP (BioGRID) [PMID 28431233]; CDC5L (BioGRID) [PMID 28431233]; CRTAP (BioGRID) [PMID 28431233]; DARS1 (BioGRID) [PMID 28431233]; DDX1 (BioGRID) [PMID 28431233]; DDX21 (BioGRID) [PMID 28431233]; DDX23 (BioGRID) [PMID 28431233]; DDX3X (BioGRID) [PMID 28431233]; DHX36 (BioGRID) [PMID 28431233]; DHX37 (BioGRID) [PMID 28431233]; EDC4 (BioGRID) [PMID 28431233]; EIF2AK2 (BioGRID) [PMID 28431233]; EPRS1 (BioGRID) [PMID 28431233]; ERAL1 (BioGRID) [PMID 28431233]; FAM98A (BioGRID) [PMID 28431233]; FAM98B (BioGRID) [PMID 28431233]; FUS (BioGRID) [PMID 28431233]; G3BP2 (BioGRID) [PMID 28431233]; GRSF1 (BioGRID) [PMID 28431233]; HNRNPA0 (BioGRID) [PMID 28431233]; HNRNPA1 (BioGRID) [PMID 28431233].
MIR200B interacts with HNRNPA2B1 (BioGRID) [PMID 28431233]; HNRNPA3 (BioGRID) [PMID 28431233]; HNRNPF (BioGRID) [PMID 28431233]; HNRNPH1 (BioGRID) [PMID 28431233]; HNRNPH2 (BioGRID) [PMID 28431233]; HNRNPH3 (BioGRID) [PMID 28431233]; HNRNPK (BioGRID) [PMID 28431233]; HNRNPL (BioGRID) [PMID 28431233]; HNRNPM (BioGRID) [PMID 28431233]; HNRNPR (BioGRID) [PMID 28431233]; IARS1 (BioGRID) [PMID 28431233]; IGF2BP1 (BioGRID) [PMID 28431233]; IGF2BP2 (BioGRID) [PMID 28431233]; IGF2BP3 (BioGRID) [PMID 28431233]; KARS1 (BioGRID) [PMID 28431233]; KNOP1 (BioGRID) [PMID 28431233]; LARP7 (BioGRID) [PMID 28431233]; LIN28A (BioGRID) [PMID 28431233]; LRPPRC (BioGRID) [PMID 28431233]; MARS1 (BioGRID) [PMID 28431233]; MATR3 (BioGRID) [PMID 28431233]; MSI2 (BioGRID) [PMID 28431233]; NOL6 (BioGRID) [PMID 28431233]; NONO (BioGRID) [PMID 28431233]; NUDT21 (BioGRID) [PMID 28431233].
MIR200B interacts with PDCD11 (BioGRID) [PMID 28431233]; PGAM5 (BioGRID) [PMID 28431233]; PRMT1 (BioGRID) [PMID 28431233]; PTBP1 (BioGRID) [PMID 28431233]; PTBP3 (BioGRID) [PMID 28431233]; PTCD3 (BioGRID) [PMID 28431233]; PUF60 (BioGRID) [PMID 28431233]; PUM1 (BioGRID) [PMID 28431233]; QARS1 (BioGRID) [PMID 28431233]; RARS1 (BioGRID) [PMID 28431233]; RBFOX2 (BioGRID) [PMID 28431233]; RBM14 (BioGRID) [PMID 28431233]; RBM14-RBM4 (BioGRID) [PMID 28431233]; RBM4 (BioGRID) [PMID 28431233]; RTCB (BioGRID) [PMID 28431233]; SART3 (BioGRID) [PMID 28431233]; SF3A1 (BioGRID) [PMID 28431233]; SF3B1 (BioGRID) [PMID 28431233]; SF3B2 (BioGRID) [PMID 28431233]; SF3B3 (BioGRID) [PMID 28431233]; SF3B4 (BioGRID) [PMID 28431233]; SFPQ (BioGRID) [PMID 28431233]; SPOUT1 (BioGRID) [PMID 28431233]; STRBP (BioGRID) [PMID 28431233]; SYNCRIP (BioGRID) [PMID 28431233].
MIR200B interacts with TAF15 (BioGRID) [PMID 28431233]; TRA2A (BioGRID) [PMID 28431233]; TRA2B (BioGRID) [PMID 28431233]; U2SURP (BioGRID) [PMID 28431233]; UPF1 (BioGRID) [PMID 28431233]; UTP20 (BioGRID) [PMID 28431233]; YBX1 (BioGRID) [PMID 28431233]; YBX2 (BioGRID) [PMID 28431233]; YBX3 (BioGRID) [PMID 28431233]; ZNF346 (BioGRID) [PMID 28431233].